# GO0050892 intestinal absorption

Organism: Mus musculus
Source: miEAA, miRWalk GO mature

microRNAs (1):
- mmu-miR-298-5p
